# regulation of circadian sleep/wake cycle

Organism: Bos taurus
Source: Gene Ontology annotations
Aspect: biological process
Evidence codes: ISS sequence or structural similarity

Any process that modulates the frequency, rate or extent of the circadian sleep/wake cycle.

Genes annotated directly (1):
- NR1D1 (nuclear receptor subfamily 1 group D member 1): involved in, ISS

Further genes annotated to more specific terms (6):
- ADA (adenosine deaminase)
- ADRB1 (adrenoceptor beta 1)
- FXR1 (FMR1 autosomal homolog 1)
- HCRTR2 (hypocretin receptor 2)
- PARP1 (poly(ADP-ribose) polymerase 1)
- PTGDS (prostaglandin D2 synthase)

Identifier: GO:0042749
Parent terms: is a regulation of circadian rhythm; is a regulation of behavior
Regulates: regulates circadian sleep/wake cycle
Child terms with annotated genes: regulation of circadian sleep/wake cycle, wakefulness (1); regulation of circadian sleep/wake cycle, sleep (5)
